Organism: Homo sapiens
Source: Enrichr library DisGeNET
Set type: genes associated with a disease
Resource: https://www.disgenet.org

Genes (40):
AICDA ATM CCN2 CD180 CDKN1A CXCL10 DLAT EGF FGL2 FOXP3 GAPDH GPT HFE HSPG2 HTR2C IFNA1 IFNA13 IFNA2 IFNL1 IFNL3 KLRC4-KLRK1 KLRK1 LEP LEPR MIR122
MIR21 MUC5AC MUC6 NOS2 RNA28SN5 SDC2 SLC12A9 TERT TFRC TGFA TGFB1 THPO TLR7 TNF TP53

Gene set: Chronic viral hepatitis
